Organism: Homo sapiens
Source: miEAA, miRWalk Organs mature

microRNAs (1):
- hsa-miR-503-5p

microRNA set: Saphenous Vein
